regulation of mitotic spindle assembly
Candidozyma auris, Gene Ontology annotations

Any process that modulates the frequency, rate or extent of mitotic spindle assembly.

Identifier: GO:1901673
Synonyms: regulation of spindle assembly involved in mitosis
Parent terms: is a regulation of mitotic spindle organization; is a regulation of spindle assembly
Regulates: regulates mitotic spindle assembly
Aspect: biological process
Evidence codes: IEA electronic annotation

Genes annotated directly (1):
- B9J08_003878: acts upstream of or within, IEA
